# BAZ2A (bromodomain adjacent to zinc finger domain 2A)

Organism: Homo sapiens
Source: ChEA3 tissue library, breast
Content: genes co-expressed with the factor in samples of this tissue

Co-expressed genes (300):
PIK3C2B, SYT7, EFCAB8, FUT7, RP4-591B8.3, IGLV7-35, FAM90A7, RP11-388G3.1, RP1-281E18.1, RPS21P8, RP4-633H17.2, KRTAP2-5P, RP11-468N14.5, IGKV2D-23, OR51M1, RP11-502M1.1, GU182357.6, RP11-266I3.8, RP11-170L3.5, REXO1L4P, SETD6P1, FAM90A21P, CPLX3, RP11-399L7.3, AC009237.5,
CHEK2P5, MKNK2P1, CXorf65, IL2RG, POTEA, IGHV1-12, RPP40P1, MESTP2, CTD-2302A16.2, RP5-945F2.1, MED28P5, RP11-216P16.7, PYDC2, TUBB4BP4, KIR2DS5, NPS, CCNYL3, IGHV1OR16-3, OR9S24P, SPA17P1, RPS27P12, IGKV2-23, RP11-776A13.4, B3GNT2P1, YR211F11.2,
GPR156, RP11-956A19.1, RP11-72M10.7, OR3D1P, RPS5P7, RP11-472G23.3, CTD-2553L13.7, RP11-1053O12.1, NCAPD2P1, RD3, MAP1LC3P, OR4A5, AC152010.1, AL590762.11, CDH22, RPS26P35, PABPC1P13, ENPP7P14, RP11-1217F2.19, RP11-635O16.1, SEMA6D, TAAR9, RP11-96J19.1, RP11-32P22.1, EGLN2,
RP11-1217F2.22, RP11-324J13.1, OR51G1, RP11-293G6__B.8, RP11-466F5.4, SMARCE1P4, CFL1P2, PABPC1P12, RP11-210H10__A.1, RP11-56P9.5, IGKV1D-22, HSPE1P19, CYP46A4P, PCDH8P1, RP11-1007J8.1, GLULP3, HMGB3P14, KB-288A10.17, OR12D3, GFRA2, BOD1L2, CTSLP1, RPL7L1P12, HOXA13, RPL36AP35,
RP11-113C12.2, HMGN2P39, KRTAP13-4, RP11-738O11.13, RNF5P1, GM2AP1, AC006987.5, SH2B1, AC004754.3, RP11-365H23.1, AC007312.3, TMEM100, OR5M5P, CTD-2272G21.2, KCNT1, RP11-707M1.7, RP11-754I20.1, RP11-94P14.1, HOXA11, BNIP3P36, RP11-361A21.3, IGKV1-22, OSBPL9P1, RP11-15E1.6, RP1-241P17.7,
AP000351.3, ARL2BPP6, MEMO1P4, RP11-107C10.1, CCDC102A, GPRASP3P1, EFHB, DEFB113, SLC25A6, AC090774.2, OR8U3, DRD5P2, TYRO3P, CELA2B, RP11-392A14.9, OR5AM1P, DTX2P1, CCDC28A-AS1, RPL35AP21, SFTPC, RPA2P3, RP11-735A19.3, METTL15P3, IMPDH1P6, RP11-496I2.4,
RP11-79C23.1, EGLN3P1, TFPT, TEX36, CNN2P3, RPSAP10, RP11-158D2.1, RP5-1050K3.3, SYN1, KRT18P64, RP11-152F13.10, AL590763.16, SPTLC1P4, YBX2P1, PDLIM1P2, GTF2IP12, MTND5P6, AC004987.9, RP11-197O8.1, SLC10A6, MTCO3P10, UBL4B, RP11-1109M24.12, OR4K6P, RP11-30P6.1,
RP4-785G19.2, EIF2S2P2, FOXO4, XTBD1P1, RP11-468N14.1, MTND4LP7, RP4-777G9.1, CNN2P2, AC002366.3, TRGVB, AKAP8P1, LINC00328-2P, AC128677.3, ZNF45, BRD7P4, RP11-81A1.8, RP11-5P18.10, OR7E62P, NKX6-2, MTND4P4, CFAP77, LRIT1, RP11-511I11.2, RP11-626K17.5, HS3ST5,
AC006987.6, KIR2DS1, RP11-44F14.4, PDLIM1P3, RP11-157L3.11, RPS4XP12, MARCHF3, NPIPB1P, TBX21, RP11-310H4.6, RAP1GAP, COLEC11, TRPV3, RP11-493E3.1, CASQ1, SNX18P26, SLC23A2, RPL7L1P9, NR4A3, BORCS8P1, AP1S2P1, OSTCP5, RP11-1217F2.21, AC002429.5, RP11-466F5.3,
SMARCE1P3, LHCGR, IFNA21, AC004022.8, TSPYL6, CDX4, PABPC1P8, PCARE, ESRRA, MTATP6P19, RP11-989E6.11, OR2T11, RANBP10, ALOX12P2, CFL1P3, SPMIP7, RP11-568G11.4, IGLVIVOR22-1, PGS1, OR7E122P, RP11-479A21.1, KLF2P2, RP11-644F5.12, MTCYBP29, ZP3RP,
GOLGA2P3Y, TRMT112P3, TYW1, RP11-548K12.10, TRAPPC2B, AC125634.1, AF186192.5, MT1HL1, LIG3, DTX2, NDUFS5P2, FOLH1B, RP11-501C14.9, GRIA3, MTCYBP32, ADAM21P1, RP5-1173I20.1, ARAF, CYP2T3P, PATZ1, AL121578.7, RP11-548K12.3, FAM151B, FAM90A10, WDR75,
KARS1P2, KLHL26, RP13-36G14.3, RPL10AP5, RPL21P108, VN1R17P, RP11-707O23.5, RP11-192C21.3, OFD1P17, RP11-82O19.2, RP11-29O6.2, RP3-509I19.6, WBP11P1, KNOP1P5, RP11-272P10.3, BRME1, RNF19B, GXYLT1P3, NUP210P3, OR5AP1P, RP11-366M4.14, RP11-822E23.6, OR4E2, TCEAL5, ANKDD1A
